# Wilson disease

Organism: Homo sapiens
Source: Orphanet rare diseases and associated genes

A rare genetic disorder of copper metabolism presenting with non-specific hepatic, neurologic, psychiatric or ophthalmologic manifestations due to impaired biliary copper excretion and consecutive excessive copper deposition in the body.

Associated genes (1):
- ATP7B (ATPase copper transporting beta): disease-causing germline mutation(s) (loss of function), PMID:23333878 PMID:22240481

Identifier: ORPHA:905
Parent terms: is a Disorder of copper metabolism; is a Neurometabolic disease; is a Rare hereditary metabolic disease with peripheral neuropathy; is a Metal transport or utilization disorder with epilepsy; is a Rare genetic tremor disorder; is a Rare disorder with dystonia and other neurologic or systemic manifestation; is a Nephropathy secondary to a storage or other metabolic disease; is a Supranuclear eye movement disorder; is a Rare metabolic liver disease; is a Rare tremor disorder; is a Rare neurologic disease with psychiatric involvement; is a Rare disorder potentially indicated for liver transplant
